Organism: Sus scrofa
Source: Gene Ontology annotations
Aspect: biological process
Evidence codes: IEA electronic annotation; ISS sequence or structural similarity

Genes annotated directly (1):
- MCIDAS (multiciliate differentiation and DNA synthesis associated cell cycle protein): involved in, ISS

Genes annotated directly: involved in, IEA (4):
CCDC61, NUP62, RBM14, CEP85

Further genes annotated to more specific terms (26):
CEP152 CPAP SASS6 CEP63 CEP72 WDR62 CDC20B CEP295 CNTROB PITPNM3 CCP110 DEUP1 CETN4 CETN2 CEP44 RTTN CDK2 CDK5RAP2 C2CD3 CEP135 POC1B CCDC57 PLK4 POC5 CETN1
WDR90

GO term: centriole assembly
A cellular process that results in the assembly of one or more centrioles.
Identifier: GO:0098534
Parent terms: is a microtubule organizing center organization; is a membraneless organelle assembly
Child terms with annotated genes: centriole replication (26); de novo centriole assembly (5)
